# melanosome localization

Organism: Bos taurus
Source: Gene Ontology annotations
Aspect: biological process
Evidence codes: IEA electronic annotation; ISS sequence or structural similarity

Any process in which a melanosome is transported to, and/or maintained in, a specific location within the cell.

Genes annotated directly (4):
- BLOC1S6 (biogenesis of lysosomal organelles complex 1 subunit 6): involved in, IEA
- MREG (melanoregulin): involved in, IEA
- VPS33A (VPS33A core subunit of CORVET and HOPS complexes): involved in, IEA
- VPS33B (VPS33B late endosome and lysosome associated): involved in, ISS

Further genes annotated to more specific terms (4):
- BLOC1S3 (biogenesis of lysosomal organelles complex 1 subunit 3)
- RAB11A (RAB11A, member RAS oncogene family)
- RAB11B (RAB11B, member RAS oncogene family)
- RAB1A (RAB1A, member RAS oncogene family)

Identifier: GO:0032400
Synonyms: melanosome localisation
Parent terms: is a pigment granule localization
Child terms with annotated genes: establishment of melanosome localization (6); melanosome transport (6)
